Organism: Homo sapiens
Source: Alliance of Genome Resources disease annotations
Evidence codes: IAGP association of genotype and phenotype; IEA electronic annotation

Associated genes (1):
- PRRT2 (proline rich transmembrane protein 2): implicated via orthology, IEA based on Prrt2 (Mmu) | implicated, IAGP

Disease: episodic kinesigenic dyskinesia 1
A dystonia characterized by recurrent brief involuntary hyperkinesias triggered by sudden movements that has material basis in autosomal dominant inheritance of heterozygous mutation in the proline-rich transmembrane protein 2 gene (PRRT2) on chromosome 16p11.
Identifier: DOID:0090053
Synonyms: dystonia 10; DYT10; EKD1; Familial Paroxysmal Dystonia; Familial Paroxysmal Kinesigenic Dyskinesia; Paroxysmal kinesigenic choreoathetosis
Parent terms: is a autosomal dominant disease; is a Episodic Kinesigenic Dyskinesia
